# GOBP_NEGATIVE_REGULATION_OF_INTRACELLULAR_SIGNAL_TRANSDUCTION

Organism: Mus musculus
Source: MSigDB 2026.2.Mm, GO biological process

negative regulation of intracellular signal transduction

Members (830):
Rnf167, Taf3, Abhd17a, Rnf31, Dmd, Tnfaip8l1, Prmt1, Irgm1, Spry4, Atm, Ddx3x, Ackr3, Dusp16, Dyrk3, Arhgap12, Trim65, Ucma, Trim15, Banf1, Ppara, Gps2, Arrb2, Yju2, Stambpl1, Rad54b,
Mapk14, Gsk3b, Xbp1, Bcl2, Ripor1, C1ql4, Tnfaip3, Dusp7, Irak1, Marchf7, Ranbp9, Cnot2, Wdr24, Isl1, Pp2d1, Rnf149, Epo, Cit, Itgb1bp1, Tbc1d10c, Pik3ip1, Pde4b, Calr, Rbm12, Siglecg,
Rps6ka6, Pde6a, Apoe, Hmgcr, Anxa4, Igf1, Cav3, Pdcd6, Cdk12, Actn3, Trim40, Pdia6, Peli2, Tsc1, Lax1, Cpne1, Cd200, Asxl1, Trim67, Sec14l1, Minar1, Smpd3, Cptp, Ppm1a, Tcf7l2,
Tcf21, Ddias, Arrb1, Pde11a, Tnfaip1, Pparg, Abl1, Spred1, Dgkd, Mtor, Fem1a, Twist1, Pde8a, Trap1, Insig1, Adra1b, Slc8a1, Rubcn, Dusp6, Nr0b1, Ddb1, Plekha1, Opa1, Zdhhc12, Eng,
Prex2, Cib1, Dyrk1a, Btn2a2, Cd2ap, Mstn, Hipk3, Pias4, Bcl2l1, Rps6kb1, Zbtb7a, Usp49, Sco1, Prkca, Grina, Cry2, C1qbp, Tmem127, Samtor, Rffl, Gabarap, Cnot1, Lmo3, Bcl2l10, Nagk,
Otud7b, Src, Ctnnd1, Litaf, Uchl1, Cyp26b1, Prkar1a, Pde4d, Ripk2, Rasal3, Hyal2, Dlc1, Gramd4, Dusp8, Mif, Errfi1, Akt3, Snai1, Ncor2, Pld3, Pck1, Lztr1, Tns3, Inpp5e, Epha4,
Pde1b, Map3k7, Dnajb9, Apc, Hsph1, Rrm2b, Pcbp4, Dusp9, Smpdl3a, Tmbim6, Nodal, Vrk3, Epha7, Tank, Thbs1, Ppp1r10, Cnot9, Kdm1a, Lbh, Mfn2, Spred3, Wnk2, Csnk1e, Vegfa, Mapk8ip1,
Syngap1, Ptpn6, Spry2, Tbx20, Fbln1, Lyplal1, Rnf152, Otub1, Rnf39, Adipoq, Hdac7, Prkar2b, Mecom, Ikbip, Commd1, Lox, Pde6b, Cygb, Phlda3, Prdx2, Ifi207, Strip2, Tgfbr3, Arhgap42, Zfp385a,
Sirt2, Bid, Aars2, Dnaja3, Rtkn2, Pten, Dab2ip, Tarbp2, Cilp, Irak2, Itfg2, Cgas, Trim32, Tmsb4x, Siva1, Stat1, Nlrp3, Stmn3, Phb2, Ubr1, Ldlrad4, Sh3bp1, Lrp1, Sesn3, Nme5,
Nr3c1, Brca1, Zdhhc18, Lamp2, Pde3b, Arap3, Pin1rt1, Npc1, Chrna9, Tnip3, Bdkrb2, Cyrib, Fbxo7, Mapkbp1, Phb1, Pld4, Ptprs, Wnk1, Arhgap24, Inpp5a, Sbno1, Il1rl1, Sar1b, Klhl22, Cd74,
Triap1, Cul5, Obscn, Smad6, Rassf2, Gpr155, Wtip, Mapkapk5, Ikbkb, Pttg1ip, Spr, Armc10, Chordc1, Ccn3, Pde4a, Sema6a, Usp4, Bmal1, Parp10, Cyld, Prap1, Btrc, Tmc8, Arhgap22, Ezh2,
Hspa5, Castor2, Them4, Bag5, Optn, Cblc, Prkaca, Stambp, Spry1, Tlr4, Ptpn2, Arhgap29, Ncor1, Sh3bp4, Itga3, Fktn, Il1b, Rcan1, Akt1s1, Spi1, Zmynd11, Wwc2, Rnf170, Met, Pde7b,
Akt2, Cdk5rap3, Klf4, Cry1, Rab13, Egln1, Dusp10, Pafah1b1, Ski, Txndc12, Selenos, Bfar, Heyl, Zc3h12a, Cd44, Senp2, Nos3, Efna1, Pdcd4, Lyn, Homer2, Tpt1, Ogt, Ppm1b, Rhoh,
Nck2, Snai2, Ephb2, Pebp1, Pde6c, Crkl, Mad2l1bp, Nck1, Dusp5, Tbc1d7, Pde10a, Hmga2, Yap1, Hells, Vps11, Csk, Mlxipl, Fbxw11, Marveld3, Srms, Ifi35, Usp10, Peli1, Tulp3, Usp20,
Pcbp2, Pde1c, Dyrk2, Dusp13b, Ptpn22, Ufd1, Kctd10, Enpp3, Nherf2, Nucb2, Itch, Plaur, Kics2, Endog, Serpine2, Rasa2, Strn4, Dusp3, Muc1, Eif3a, Nprl3, Synj2bp, Psmd10, Slmap, Chp1,
Gba1, Marchf5, Flcn, Spred2, Huwe1, Ska3, Bcl3, Dgkz, Mtm1, Depdc5, Cat, Aurkb, Map2k5, Drd3, Fignl1, Ppef1, Hspa8, Nppa, Myoz1, Gpatch3, Ccar2, Eid2, Trim39, Trib3, Igf1r,
Foxo1, Spaar, Nog, Sav1, Grem1, Tspan6, Veph1, Tab2, Clu, Tgfb2, Dnaja1, Kctd13, Mir143, Casp8, Ubqln1, Atf6b, Ppt1, Noc2l, Trim31, Wfs1, Prnp, Sirt1, Parp1, Nherf1, Ptprj,
Trib1, Stat3, Rgs14, Igtp, Agt, Capn1, Prkn, Fhl2, Pde1a, Atf3, Nf2, Znrf4, Snip1, Nf1, Rack1, Kdm6a, Adipor1, Cxcl12, Klhl31, Prex1, Sirt3, Pde5a, Ripk1, Riok3, Mapkap1,
Smad7, Nlrp6, Fbxl2, Smad4, Ybx3, C1qtnf3, Pim1, Mmp9, Ube3a, Gdf15, Znfx1, Pde8b, Ezr, Arhgap35, Stk38, Dhrs3, Usp7, Hif1a, Fkbp5, Pik3r2, Nfe2l2, Tle1, Dusp4, Smarca4, Cnksr3,
Trim60, Ube2d1, Prdm15, Fnip1, Rela, E130311K13Rik, Dkk1, Clock, Pou5f1, Per1, Nploc4, Deptor, Mapk3, Drd2, Fam120a, Abl2, Ivns1abp, Tlr9, Spsb3, Fam89b, Prkaa2, Nlrp12, Stk11, Irak3, Sh3glb1,
Ndufc2, Trim11, Shank2, Ube2n, Stk25, Slit2, Pde9a, Bank1, Prkacb, Dynlt1b, Atad3a, Prkar1b, Sting1, Fgf2, Pik3cb, Traip, Trex1, Ppp6c, Mark3, Gstp1, Vcp, Wwc1, Nfkbia, Nr1h4, Rasip1,
Nod2, Usp47, Sirpa, Hyou1, Dusp26, Cav1, Itgb1, Sfrp1, Cul1, Ptprc, Syk, Csnk1a1, Lif, Herpud1, Spink1, Nfkbil1, Prmt5, Rapgef1, Parl, Wnt4, Rgs2, Pde3a, Dusp29, Atad5, Hdac3,
Sh3rf2, Kptn, Vdac2, Pbk, Ash1l, Trim59, Limd1, Cd300a, Morn3, Cpe, Tax1bp1, Map2k1, Nr1d1, Uaca, Pin1, Esr2, Phlpp1, Arhgap44, Sesn2, Arhgap17, Gm45837, Cavin3, Esr1, Castor1, Cactin,
Wdr91, Dusp2, Pink1, Rhoa, Dgkg, Trim28, Nprl2, Fbxo31, Foxh1, Foxj1, Cnot3, Hdac1, Mapk7, Sfrp4, Aida, Dusp1, Zfp536, Hspa1a, Gsk3a, Park7, Map3k20, Tnk1, Rasa4, Mul1, Rnf125,
Ikbkg, Cryba1, Dact1, Vps18, Creb3, Ppp2ca, Ccdc22, Syvn1, Ywhag, Sh3gl2, Pias2, Sesn1, Ppif, Map2k3, Fyn, Dsg3, Magi2, Timp2, Qars1, Tbk1, Slc8a3, Alg13, Slc39a8, Ell3, Oprl1,
Wnt1, Arhgap30, Trp73, Ubr2, Styxl2, Nfkbie, Tmem161a, Lemd2, Smpd1, Foxm1, Gmip, Hspb1, Ska1, Cdc42se1, Vgll4, Ppp5c, Lpar1, Dab2, Epm2a, Trim30a, Traf6, Ccdc125, Cul3, Dlg5, Pdx1,
Sfrp5, Myoc, Rnf34, Lrrk2, F2rl1, Cgnl1, Cdkn2a, Nmi, Ctnnb1, 1700017B05Rik, Ywhaz, Aars1, Fkbp1b, Akt1, Otud3, Cmya5, Rabgef1, Kank2, Fbp1, Cd22, Mob4, Ndrg2, Chrna10, Uri1, Dcaf13,
Usp18, Ube2w, Prmt2, Sirt7, Chrna7, Gpx1, Psenen, Nop53, Nfkbid, Psca, Hacd3, Ppef2, Emilin1, Stmn1, Sfrp2, Pip5kl1, Pde4c, Scai, Homer3, Cep63, Sla2, Trem2, Tgif1, Tsc2, Ppp2cb,
Dlg1, Nlrc3, Abhd8, Trp63, Paqr3, Gata4, Ptgs2, Adgrg3, Brd4, Ankrd26, Pmepa1, Faf1, Cdkn2d, Rrn3, Mdm4, Mad1l1, Mmp3, Sike1, Cbs, Cyp7b1, Heg1, Taok3, Atp2b4, Dhx58, Nup62,
Hdac2, Crebrf, P2rx7, Arhgap45, Tnip2, Pbp2, Pycr1, Dok2, Nlrx1, Eno1, Szt2, Nono, Mir423, Tnip1, Arhgap25, Ptpn5, Bcl2l12, Ppp2r1a, Prkcd, Gstp3, Il10, Rora, Gper1, Edn1, Lingo1,
Rbx1, Prkdc, Ddit4, Pkhd1, G2e3, Cntnap2, Strn3, Inpp5k, Vhl, Nkiras2, Plk3, Hapstr1, Azi2, Ripor2, Dag1, Lmbrd1, Inppl1, Plin5, Nkiras1, Pde7a, Nol3, Rasa3, Ace2, Rps6ka1, Ajuba,
Adra1a, Sod2, Atxn3, Gstp2, Kank1, Pkia, Abca7, Ddrgk1, Dusp19, Ufl1, Erbin, Rictor, Sh2b3, Stub1, Ddit3, Atf4, Nlrc5, Git1, Car3, Mefv, Tab3, Creb3l1, Ptpn1, Chek2, Ceacam1,
Irgm2, Mat2a, Myoz2, Sar1a, Fzd1, Bcl6, Rasal1, Itpr1, Slc24a4, Strip1, Dok1, Mkrn2, Zfp366, Foxp1, Ovol2, Traf1, Ptprr, Olfm4, Aim2, Mdm2, Insig2, Tut4, Prkar2a, Tkfc, Rab7b,
Men1, Ppia, Prkaa1, Nlk, Pycard

Exact source: GO:1902532
